Organism: Canis lupus familiaris
Source: Gene Ontology annotations
Aspect: biological process
Evidence codes: IBA biological aspect of ancestor; IEA electronic annotation

Genes annotated directly (5):
- DDX6 (DEAD-box helicase 6): involved in, IBA
- EDC3 (enhancer of mRNA decapping 3): involved in, IBA; IEA
- LOC479071 (probable ATP-dependent RNA helicase DDX6): involved in, IBA
- PATL1 (PAT1 homolog 1, processing body mRNA decay factor): involved in, IBA; IEA
- PATL2 (PAT1 homolog 2): involved in, IBA; IEA

Genes annotated directly: involved in, IEA (6):
EIF4ENIF1, RC3H1, TNRC6A, AGO2, LSM14A, DYNC1H1

GO term: P-body assembly
The aggregation, arrangement and bonding together of proteins and RNA molecules to form a cytoplasmic mRNA processing body.
Identifier: GO:0033962
Synonyms: cytoplasmic mRNA processing body assembly; P body assembly
Parent terms: is a membraneless organelle assembly
